GO term: glycerophospholipase activity
Species: Arabidopsis thaliana
Database: Gene Ontology annotations
Description: Catalysis of the hydrolysis of a glycerophospholipid.
Identifier: GO:0004620
Synonyms: glycerophospholipid hydrolase activity
Parent terms: is a phospholipase activity
Child terms with annotated genes: A2-type glycerophospholipase activity (7); C-type glycerophospholipase activity (13); D-type glycerophospholipase activity (12); A1-type glycerophospholipase activity (18)
Aspect: molecular function
Evidence codes: IBA biological aspect of ancestor; IDA direct assay; IEA electronic annotation

Genes annotated directly (9):
- AT1G61850 (phospholipase A I-like protein): enables, IDA PMID:17475618; IEA; IBA
- AT4G10030 (alpha/beta-Hydrolases superfamily protein): enables, IDA PMID:26589672
- AT4G19860 (alpha/beta-Hydrolases superfamily protein): enables, IDA PMID:22245677; IBA
- PLDALPHA1 (phospholipase D alpha 1): enables, IDA PMID:26935351
- PLP1 (Acyl transferase/acyl hydrolase/lysophospholipase superfamily protein): enables, IDA PMID:20053799; IBA
- PLP4 (PATATIN-like protein 4): enables, IDA PMID:20053799; IBA
- PLP5 (PATATIN-like protein 5): enables, IDA PMID:20053799; IBA
- PLP6 (PATATIN-like protein 6): enables, IDA PMID:32859754; IBA
- pPLAIIIbeta (patatin-like protein 6): enables, IDA PMID:21447788; IBA

Genes annotated directly: enables, IBA (11):
- AT1G51440 (alpha/beta-Hydrolases superfamily protein)
- AT2G30550 (alpha/beta-Hydrolases superfamily protein)
- AT5G38360 (alpha/beta-Hydrolases superfamily protein)
- AT5G43590 (Acyl transferase/acyl hydrolase/lysophospholipase superfamily protein)
- DAD1 (alpha/beta-Hydrolases superfamily protein)
- DLAH (alpha/beta-Hydrolases superfamily protein)
- PLA-I{beta]2 (alpha/beta-Hydrolases superfamily protein)
- PLA-I{gamma}1 (alpha/beta-Hydrolases superfamily protein)
- PLA2A (phospholipase A 2A)
- PLP8 (PATATIN-like protein 8)
- SGR2 (shoot gravitropism 2 (SGR2))

Shown not to apply (1):
- LIP1: enables, IDA PMID:16226259

Further genes annotated to more specific terms (42):
AT1G02660 AT1G06250 AT2G31100 AT2G31690 AT2G40116 AT2G42690 AT3G55940 AT3G61680 AT3G62590 AT4G22305 AT4G24160 AT4G29070 DGL DSEL LCAT3 LysoPL2 NPC1 NPC2 NPC4 NPC5 NPC6 PLA2-ALPHA PLA2-BETA PLA2-DELTA PLA2-GAMMA
PLC1 PLC2 PLC4 PLC5 PLC8 PLC9 PLDALPHA2 PLDALPHA3 PLDBETA1 PLDBETA2 PLDDELTA PLDEPSILON PLDGAMMA1 PLDGAMMA2 PLDGAMMA3 PLDP1 PLDP2
